Organism: Drosophila melanogaster
Source: FlyEnrichr library GO Biological Process 2018
Set type: genes annotated to a Gene Ontology biological process

Genes (57):
CG1090, CG42496, eag, Elk, Hk, Irk1, Irk2, Irk3, KCNQ, Mvl, NAAT1, Nach, NaCP60E, Ncc69, Nckx30C, ppk, ppk10, ppk11, ppk12, ppk13, ppk14, ppk15, ppk16, ppk17, ppk18,
ppk19, ppk20, ppk21, ppk22, ppk23, ppk24, ppk25, ppk26, ppk27, ppk28, ppk29, ppk3, ppk30, ppk31, ppk5, ppk6, ppk7, ppk8, ppk9, pyx, rpk, sei, Sh, Shab, Shal,
Shaw, Shawl, SK, slo, SLO2, tipE, Trpm

Gene set: metal ion transport (GO:0030001)
